Organism: Gallus gallus
Source: Gene Ontology annotations
Aspect: biological process
Evidence codes: IBA biological aspect of ancestor; IEA electronic annotation

Genes annotated directly (1):
- SERGEF: involved in, IBA; IEA

Genes annotated directly: involved in, IEA (8):
SYT4, DRD2, RHBDF1, DRD4, RHBDF2, RSAD2, FRMD4A, ERP29

Further genes annotated to more specific terms (21):
- A0A8V0ZHM1
- ABCC8 (ATP binding cassette subfamily C member 8)
- ADRA2A (adrenoceptor alpha 2A)
- CCN3 (cellular communication network factor 3)
- CD200 (CD200 molecule)
- CHGA (chromogranin A)
- FAM3D (family with sequence similarity 3, member D)
- FOXO1 (forkhead box O1)
- GNAZ (G protein subunit alpha z)
- HTR1F (5-hydroxytryptamine receptor 1F)
- IGF1 (insulin like growth factor 1)
- INHBB (inhibin beta B subunit)
- KCNJ11 (potassium inwardly rectifying channel subfamily J member 11)
- KLF7 (Kruppel like factor 7)
- LOC107051846 (uncharacterized LOC107051846)
- NR1H3 (nuclear receptor subfamily 1 group H member 3)
- RAB11FIP1 (RAB11 family interacting protein 1)
- RAB11FIP3 (RAB11 family interacting protein 3)
- REST (RE1 silencing transcription factor)
- SIRT4 (sirtuin 4)
- SRRM3 (serine/arginine repetitive matrix 3)

GO term: negative regulation of protein secretion
Any process that stops, prevents, or reduces the frequency, rate or extent of the controlled release of a protein from a cell.
Identifier: GO:0050709
Synonyms: down regulation of protein secretion; down-regulation of protein secretion; downregulation of protein secretion
Parent terms: is a regulation of protein secretion; is a negative regulation of protein transport; is a negative regulation of secretion by cell
Regulates: negatively regulates protein secretion
Child terms with annotated genes: negative regulation of insulin secretion (15); negative regulation of adiponectin secretion (2); negative regulation of secretion of lysosomal enzymes (1); negative regulation of renin secretion into blood stream (1); negative regulation of prolactin secretion (1); negative regulation of matrix metallopeptidase secretion (1)
